# duodenum

Organism: Homo sapiens
Source: Harmonizome dataset TISSUES Text-mining Tissue Protein Expression Evidence Scores
Set type: tissue
Association: protein-tissue associations from automated text-mining of biomedical literature
Measurement: association by text-mining

The first part of the small intestine extending from the pylorus to the jejunum. (BRENDA Tissue and Enzyme Source Ontology, BTO_0000365)

Genes (689):
GAST, CCK, HMX1, MLN, ATP12A, ATP4A, SST, PPY, GCG, INS, SLC11A2, CD79A, LCT, S100G, HAMP, PYY, TMPRSS15, HRH2, GIP, MEN1, HFE, CYBRD1, TRPV6, ALPL, ALPG,
ALPP, HEPH, GHRL, MLNR, CCKAR, GRP, NTS, SLC40A1, SLC2A2, PNLIP, VIP, CSN1S1, TAC1, TRPV5, TF, ALPI, NEUROG3, CALB1, CHGA, CLPS, VDR, FTL, FTH1, ALB, SDF4,
MNX1, SLC26A6, CFTR, GCK, PTH, CELA1, DNAH8, AMY2A, CELA3B, ABCB1, CYP3A4, TFRC, NEUROD1, MUC5B, CALCA, KNG1, MUC2, LAP3, CEL, CD4, CBLIF, CDX2, TREH, MUC6, PDX1,
TFF2, HTR3A, TFR2, IFITM1, SLC15A1, MAFA, SORBS2, PAX4, GOT2, SLC26A3, LTF, ODC1, MGAM, NPY, ANPEP, SI, TGM2, ENO2, SYP, PTGS2, SOBP, NPC1L1, STC1, GGT1, POMC,
HJV, LYZ, OCLN, SLC34A2, ATP2B1, UGT1A1, CCKBR, IGF1, IAPP, GLP1R, GAL, NPS, LEP, SLC46A1, TFF1, HM13, GHSR, UGT1A5, ABCG8, ABCC3, ABCC2, TACR2, NKX2-2, UGT1A10, UGT1A8,
NRAS, UGT1A7, NF1, ATP7A, CP, ISL1, TEF, SPINK1, FOXA2, UGT1A4, IGHV1-2, KRAS, UGT1A3, PTF1A, CTRB2, B3GAT2, PDYN, PRSS1, UGT1A9, ACTB, CHRFAM7A, CTRB1, SOD2, ACTG1, PCNA,
UBE2D1, COMT, NKX6-1, TACR1, ADGRF3, ACP3, GNAT3, CDH3, TMEM11, FOS, ABCG2, PPIG, PLA2G1B, TJP1, GOT1, ACO1, GUSB, ADCYAP1, HRAS, FABP1, PGA4, PGA3, NKX6-3, CALM3, CALM2,
CALM1, TRH, DPP4, SLC10A2, CLDN3, RER1, SCARB1, CRP, PAX6, PTGER4, PTGS1, MUTYH, MTHFSD, CYP27B1, KRT19, TUBE1, SLC60A2, MTTP, CD34, SLC35A2, DBI, GLP2R, APOA4, CAT, FFAR1,
IL1B, CLDN15, APOB, GUCY2C, TP53, KIT, POLG2, RBP1, CELA3A, PCSK1, TFF3, ITGAE, KRT20, MPO, GC, KRT7, RAB3D, PGC, SLC5A1, SLC5A2, PTK7, ABCG5, UGT1A6, TPH1, PPDPF,
GPX1, LPA, MUC3A, TNF, PDGFRA, RNASEH2A, POMP, AQP10, CHAT, IRS2, NPR1, PRSS58, GPR119, GPX5, CYP1A1, TTR, GPX4, NLE1, TAP1, CRIP1, ACE, CA2, HSD11B2, SLC28A2, ADA,
SLC30A4, MAOA, RBP2, PIGR, ELAVL3, HLA-C, CLDN1, SLC30A1, CLDN7, MUC1, CPA6, DHRS9, CCND1, NR1I3, CASR, DECR1, CD36, MADCAM1, CELA2B, GSTA1, PRSS3, HNF1B, SLC3A1, CD68, FABP2,
SLC4A4, ACHE, PPARA, PASK, MLH1, G6PC1, CALB2, MAOB, FFAR4, CTRC, GSTA3, CMA1, SMAD4, GSTA2, APC, F2, NUCB2, GAPDH, SREBF1, FOXP3, TBCC, CTRL, LMAN1L, ONECUT1, GIPR,
CTSB, SLC5A11, FOXO1, BTC, NCAM1, CPB1, NR1I2, GSTA4, ACP2, SULT1A1, TLR4, TSPO, HBD, GLS, CYP2C9, HBB, RFX6, PTCH1, GLB1, SLC39A4, GLS2, XDH, SLC16A1, LGR5, GHRH,
B3GAT1, SLC15A3, FCGRT, LALBA, CDH17, SLC11A1, MSH2, BPNT1, LEAP2, DDC, DEFB1, CA6, ONECUT3, HES1, B2M, ABCC4, CD5, TH, REG1A, CLDN2, COX17, PPARG, SMUG1, FOXM1, NES,
CRH, CLDN4, AKT1, LRP5, MEP1B, UCN2, ABCC8, TLR2, APOC3, MEP1A, ALDH1A2, MAPK11, MAN1C1, IREB2, CYP2C19, MUC4, CTSD, SLC4A5, TAC3, SHH, ABO, HCRTR1, REG3A, SLC39A1, SULT1B1,
ASAH2, CYP1A2, ACO2, TRPC7, SLC6A4, ONECUT2, FOXF1, SCARB2, PCIF1, CCL28, BGLAP, SLC9A3, PDZK1, CXCL8, KHK, ADGRG7, TAS1R2, SLC15A4, SPAG7, CYB561A3, SLC51A, IHH, IL6, UCP2, ITGA2,
NDFIP1, NPY4R, H2AC15, H2AC13, CA5A, CLDN12, TCN1, GATA4, CARTPT, DAXX, AFP, MYO5B, CTSE, ZNF197, IL15, PC, ZNF135, AKR1E2, SLC39A14, CD59, PCBD1, CDH1, ARSH, TMEM102, STK11,
SLC31A1, SLCO2B1, NR1H4, H2AC16, BCHE, EFCAB6, FABP6, FGF10, EDC3, CLDN19, PAOX, HMGCS2, CBS, ATP7B, SLC2A1, UGT2B15, GPR39, PER2, ICAM1, CES4A, SAR1B, RP9, RET, EPCAM, LMBR1L,
BCO1, TRPV1, MYCN, P4HTM, SLC29A2, SLC9A4, JTB, RPS18P12, HRH3, TGFB1, RPS18, GUCA2B, NR0B2, FGD1, SLC4A9, NOCT, NAALADL2, HTR3E, PCLAF, PLA2G2A, MBOAT4, MAN1A2, CA3, ATP11A, ISX,
CASP3, HLA-DQA1, CLEC3A, ADH7, SLC26A9, SOX9, NHERF2, CGN, ESR1, PRLR, SLC4A10, ABCA1, FGF1, HMX2, SCG2, SFTPD, IL2, HMOX1, ALDH1A1, FGF19, SLPI, UGT2B7, CHRM3, HDC, COASY,
FBXL5, GGT2P, DDN, SLC6A14, ASB1, ARHGEF16, NT5E, GH1, ANO1, CELA2A, NPPA, CLEC2B, DNTT, OR2H2, PRL, AQP8, CLEC10A, FOLH1, PNMA2, CDKN2A, IFITM2, DET1, GSE1, PLAC8, GPT2,
HSPA9, EGFR, FRRS1, HPGDS, CAB39L, FAM3B, SULT1A3, CA8, MKI67, SPINK4, SLC34A1, MLX, EDN2, EPO, EGR1, NDFIP2, DEFA5, CSN2, CAMP, DLD, MYLIP, GZMB, APOA1, NHERF1, HNF1A,
GKN1, SLC25A11, CYP7A1, CTSC, LEPR, ENPEP, BMP6, APP, FOXL1, POU3F4, PIDD1, KLRB1, JUN, HTRA2, IDH2, SRPX2, SLC2A5, ZG16, SNF8, BMPR1A, GHR, RGN, PCSK2, UBQLN3, CYP2E1,
SPTA1, HP, CD44, LRAT, CA7, HSPA4, STK39, VEGFA, KCNJ11, NKX3-2, TMED2, CA5B, DGAT1, SFXN1, CTC1, SULT1A4, IL5, IDH1, HPR, OR5K1, CA12, MIR31, NMB, A4GNT, CPLX2,
KRT2, STXBP3, MAD2L2, REG1B, RPH3A, PLCB2, AQP5, TGOLN2, ALDH3A1, ADH1A, STX4, A4GALT, ASPN, HEBP1, CLPP, THEMIS, AKT3, ADH1B, FOXO4, MIR192, FOXO3, MAP1LC3A, SNHG12, SNAP23, CEMIP,
KPNA3, CTSG, EIF5A2, CXCL17, GMDS, MGLL, ALDH2, RAP2B, RAB1B, CTSW, SAR1A, F13A1, TMPRSS3, ARF3, COMMD1, S100P, MIR197, DMRTA1, GGH, HTR7, PPIC, MMUT, KPNA1, CLDN10, AKT2,
POU2F3, PTPRK, AQP3, TNS1, ARSD, PRDX5, CAMLG, BBS2, FOXQ1, ARSL, LGALS7, SLC1A3, NASP, TNFRSF13B, AOX1, AQP1, SLC4A2, SERPINA3, MSLN, ATOX1, RPL32, TMPRSS4, TUBA1A, SLC1A2, B3GALNT1,
AACS, DNASE1, CLC, ATAD3A, RCOR1, TJP3, SLC5A4, HTR4, CST3, EHF, AKAP12, SOX18, INHBA, NOTO
